# CACNA1A

Organism: Homo sapiens
Source: Harmonizome dataset Pathway Commons Protein-Protein Interactions
Set type: interacting protein
Association: protein-protein associations from low-throughput or high-throughput protein-protein interaction data
Measurement: association by data aggregation

calcium channel, voltage-dependent, P/Q type, alpha 1A subunit. Voltage-dependent calcium channels mediate the entry of calcium ions into excitable cells, and are also involved in a variety of calcium-dependent processes, including muscle contraction, hormone or neurotransmitter release, and gene expression. Calcium channels are multisubunit complexes composed of alpha-1, beta, alpha-2/delta, and gamma subunits. The channel activity is directed by the pore-forming alpha-1 subunit, whereas, the others act as auxiliary subunits regulating this activity. The distinctive properties of the calcium channel types are related primarily to the expression of a variety of alpha-1 isoforms, alpha-1A, B, C, D, E, and S. This gene encodes the alpha-1A subunit, which is predominantly expressed in neuronal tissue. Mutations in this gene are associated with 2 neurologic disorders, familial hemiplegic migraine and episodic ataxia 2. This gene also exhibits polymorphic variation due to (CAG)n-repeats. Multiple transcript variants encoding different isoforms have been found for this gene. In one set of transcript variants, the (CAG)n-repeats occur in the 3' UTR, and are not associated with any disease. But in another set of variants, an insertion extends the coding region to include the (CAG)n-repeats which encode a polyglutamine tract. Expansion of the (CAG)n-repeats from the normal 4-16 to 21-28 in the coding region is associated with spinocerebellar ataxia 6. [provided by RefSeq, Mar 2010] (NCBI Entrez Gene Database, 773)

Genes (276):
NEFL PRKCD TNNC2 EFEMP2 PMM1 IP6K1 MYL6 LPAR4 TNNT2 GNG2 ACTG2 HSF4 UBC PRKCG TRIB3 MATN2 EBF1 STXBP1 NEB SNAP25 GNG3 GRIN2C ZCCHC17 WBP1 ATF7
UNC13B BCL6 ZNF443 TLN1 NFATC2 EFEMP1 ALDOA BCL11A HSPG2 PPP1R12C NELL2 LAMB1 SUMF2 HNF1A CNGB1 DLG4 TPM3 ZNF233 CRMP1 NOXA1 GET3 CACNB4 PRKACG KDM5B CAMK2A
LPAR2 OLIG1 MYBPC3 HHATL PYGM WDR35 UTP6 LSM1 VCL SRRM4 MIA3 ZMYND8 EIF2AK3 CABP1 KALRN TNNT3 MYBPC2 PPARGC1A KIAA1191 C1QTNF1 SMO CACNB1 HDAC5 GNG5 PCDH9
ELF1 RAB3A GNG7 E2F3 PPFIA3 EPHB6 MYL2 GNB4 EIF4ENIF1 HECW1 MEGF6 MYL12B PPP3CA PPP3R1 TNNC1 TTN GRIN2D PPIG LTBP4 ACTA2 TNNI2 RIMBP2 TNNT1 PLPP3 EHMT1
PRKCZ PANX3 MTMR6 YLPM1 KLHL1 KHDRBS3 IDI2 PPM1A DROSHA TSPOAP1 CAMK2B SENP7 YY1 CKAP5 MYH3 SYT1 GNG8 GNG11 RASGRP2 GRIN2B CAMK2G NCOR2 VWF KDM2A VIM
PRKAR1B PPFIA4 PRKCE TNNI1 PYGL PRKCA NDUFB8 ERCC5 DMD DDX6 TSC22D1 RBM12B CNGA1 ITGB5 SPTLC2 PLA2G4A CSNK2B AMIGO2 UQCRC2 PTGDS SCP2 MYH8 SRSF1 WNT16 TSPAN7
GNB1 NELFCD AKAP9 TUBB2B CALD1 PRKACB LTBP1 ABI1 GNGT1 SYT5 EIF3A CPLX1 RPL31 LRP1 RHO PCSK6 GRIN1 TCAP NELL1 PCSK5 GNG4 TELO2 PRKAR1A MYH6 SAE1
TNFRSF8 PXN ARID1A LLGL1 MAPK8IP3 VPS52 ACTN3 PPFIA2 HIVEP1 RASGRF2 ARHGAP22 PPP3CB PRKACA SIN3A MYL3 GNB2 CRIM1 ABCA2 EHMT2 MYBPC1 FBLN1 DES RASGRP4 SLC17A7 MYH11
OLA1 MED23 ARHGAP35 WNK4 LMOD1 VARS1 GNG13 TMOD1 PRKAR2A MOAP1 MATK TAF15 PRKX GNGT2 GNB3 MEGF8 GNG12 SORBS3 NKRF ACTN1 CAMK2D TBL1XR1 MYL4 PRKCQ PRKCI
RIMS1 TPM1 SPRY1 PRKAR2B RASGRF1 ARNT2 OSBPL1A CALM1 LTBP3 POU2F3 GRIN2A AP2M1 TNNI3 CSMD1 ADGRL1 JAG2 TPM4 BTG3 HDAC4 ITGA1 PYGB MANBAL KMT2B RASGRP1 AGRN
NOTCH1 HELZ2 SORBS1 MYL9 GNG10 TPM2 DNAH9 PPFIA1 PRKCH GRN PARP12 MYL6B STX1A HDAC9 PUF60 NFATC1 ACTN2 SPEN RPS17 MYL1 PRKCB DNAJB5 NFATC3 TRAF3IP3 VAMP2
KIF13B

Link: http://www.ncbi.nlm.nih.gov/gene/773
